Organism: Mus musculus
Source: miEAA, miRPathDB GO Biological process mature

microRNAs (2):
mmu-miR-142a-5p, mmu-miR-186-5p

microRNA set: positive regulation of peptidyl-threonine phosphorylation
